Transcription factor: Kdm4c (lysine (K)-specific demethylase 4C) (part 1 of 4)
Species: Mus musculus
Database: TFLink, small- and large-scale evidence

Targets (12394):
Rnf40, Afg1l, Ddb2, Ccser1, Fam32a, Faap20, Bod1, Gpr139, Prss41, Zcwpw1, Pde12, Surf6, Rnf144b, Tnpo3, Slf1, Sdc3, Snca, Fbln1, Tma7, B9d2, Cnpy2, Sdc4, Tomm20l, Prkd2, Diras2,
Krr1, Lrrc7, Cep78, Manf, Trim14, Ivns1abp, Ulk4, Efhd2, Mycbpap, Fbxo21, Coro2b, Hook1, Zfp369, Maml2, Ftsj3, Bptf, Zfp981, Rps16, Adamts1, Armh3, Xk, Prrg2, Rab18, Tjp1, Scg3,
Tlcd2, Abhd10, Drg2, Zscan12, Prkar2a, Lta4h, Peak1, Bdnf, Tulp3, Cracd, Gm20422, Cep83, Pfdn1, Ccdc97, Glmp, Hand2, Sumo3, Snta1, Perp, Akap1, Arsb, Iws1, Traf4, Capn7, Cdc34,
Fbf1, Sgsm2, Psmd12, Cnr1, Oxnad1, H2-Ab1, Loxl4, Smyd5, Ddrgk1, Rida, Sdf4, Rbm45, Mkrn2, Eef1akmt3, Pja1, Sar1a, Ace, Ugt1a6a, Rgs6, Ss18l1, Iqck, Ngef, Rccd1, Cep70, Pbx4,
Rars2, Phip, Cask, Usp18, Fnta, Gm17349, Lifr, Zfp37, Stk31, Cd93, Sntg1, Tsnax, Cpxm1, Fis1, Itfg1, Pprc1, Mylk3, Map9, Dpf2, Tasp1, Rpl34, Brd9, Tmprss13, Mroh8, G2e3,
Sc5d, Ppdpf, Efl1, Prkce, Dcaf12, LTO1, Csnk1a1, Smarcb1, Fam107b, 3110070M22Rik, Nol4, Kat8, Eif5b, Ptpn5, Srrt, Pknox1, Sbf1, Gspt1, Ankrd28, Asb1, Mier1, Srpk1, Plekhg2, Men1, Bmp7,
Grhl1, Ift20, Mfsd2a, Rangap1, Slc43a3, Lpgat1, Atf7ip2, Evpl, Prkcg, Mbd4, Eif4e3, Vegfc, Ddr1, 4933408J17Rik, Sgsm3, Fzd9, Hs3st4, Htr4, Adgrl3, Lmbr1l, Gcc1, Syt4, Dusp14, Rpl13, Trpc5,
Iqsec3, F8, Man2b1, Gdf9, Nkain2, Ebf1, Rpl30, Trmt10a, Zbtb7a, Stbd1, Tph2, Rbm4b, Npat, Spata20, Odad1, Agrp, Elac1, Ranbp1, Mpp7, Tcaim, Rgs9bp, Sel1l3, Unc5b, Nedd4l, Hexim2,
Dkc1, Adgra3, Wac, Myo5a, Dcaf6, Cfap74, Zfp580, Adora1, Lsm6, Trip12, Fam185a, Tmeff1, Rabl2, Wdr45, H2bc7, Cep112, Ankrd26, Aamdc, Cdk5rap3, Lmf2, Celf6, Padi2, Mettl24, Id1, Ica1,
Slc39a11, Eif2b1, Flot1, Zfp512, Cct8, Bmp8b, Chac2, Cep128, Alg6, Ubap1, Adprhl1, Klhl12, Tomm22, Pet100, Mrto4, Snrnp40, Tunar, Orai3, Plxna4, Ammecr1l, Hectd2, Acad10, Mrpl20, Fam114a1, Clpp,
Chrna4, Kcns2, Dusp9, Crtac1, Ramac, Atoh8, Rab37, Rabggta, Ss18l2, Tgfb3, Cisd2, Dpf1, Yy1, Scyl3, Gan, Ifitm7, Tcfl5, Stk33, Entrep3, Msl3, Sema3f, Mettl4, Epb41l1, Ddit4l, Snap91,
Cideb, Ypel5, Spock3, Zdhhc21, Dennd1c, Tmed2, Hadhb, Nphp3, Ipo7, Cul7, Rnf185, Zyg11a, Gm9776, Fmc1, Pop4, Rtn4rl2, Fhip1b, Hoga1, Nsd2, Trmo, Zfp451, 1700064H15Rik, Foxo4, Bola3, Rasgrf2,
Atxn7l3, Rhoj, Snx3, Bpgm, Slc9a8, Sh3gl3, Cc2d1a, Clns1a, Enkur, Zmym2, Hexa, Armc9, Sgo2b, Ubqln2, Ugp2, Uggt2, Ndufa13, Mafa, U2af1, Hnrnpa0, Snrpg, Aifm1, Lnpep, Mvd, Zfp949,
Ggn, Klhdc4, Dzip1l, Faf1, Cacnb4, Acadsb, Rbck1, Phlda3, Epsti1, Cdh15, Gm42688, Ikbke, Il3ra, Hspg2, Zbed3, Wapl, Nav2, Zbtb8os, Gfpt1, Gtf3c4, Kyat1, Itpkc, Dram2, Agpat1, Cdk14,
Qrfprl, Nap1l4, Nemp1, B230217C12Rik, Plppr4, Cbll1, Olig2, Slc6a8, Smim7, Pon2, Zfp24, Mmp8, Tas1r1, Sfxn2, Tmem215, Snx16, Arhgef9, Rnase6, Cyba, Coq10b, Gm29394, Ddias, Kat14, Haus4, Rsph3a,
Egr1, Cacng4, Sec61g, Clcc1, Lef1, Sidt1, 2510039O18Rik, Nosip, Ccdc92, Timm44, Vash1, She, Wasf1, Bet1, Vac14, Znhit3, Zfp618, Dynlrb2, Caprin1, Zmynd15, Ift54, Ndufs6, Stx8, Shld1, Timm23,
Cars1, Kidins220, Fbxw10, Wee1, Lck, Cd164, Atf4, Ehd1, Zfp974, Ints12, Usp19, Rbbp9, Gpr107, Tmem242, Pramel12, Rnasel, Gypc, Gm7008, Vav3, Morc4, Cnot6, Cdk19, Synm, Smad5, Il20ra,
Coq8a, Stac2, Wnt7b, Ccdc74a, Slc7a6os, Coq9, Thsd1, Exoc1, Atxn1, Zfp280b, Cfap221, Rnf4, Slc16a14, Pfkl, Apip, Dnajb3, Atf6b, Qrich1, Prnd, Smpd5, Psmb8, Ubr1, Dab2, Ywhaq, Chfr,
Snx21, A130057D12Rik, Rab11fip5, Top2a, Sertm1, Kcng2, Srebf2, Tubb6, Tsacc, Zfp105, Golm1, Paip1, Fnbp1, Eml1, Fanca, Gm20532, Nme6, Prkg1, Nasp, Wdr83os, Abca14, Cttnbp2nl, Gdpd5, Mov10l1, Tmem151a,
Ptprs, Szrd1, Rnf43, Ccng1, Cryl1, Ilk, Rell1, Spa17, Ube2a, Sumo1, Rbm7, Cfap184, Ticam1, Igf2bp3, Btf3l4, Dnajb12, Ush1g, Sirt1, Niban2, Ndufa3, Slc25a24, Pigyl, Fam217b, Col15a1, Mtmr7,
Rtl5, Sec24d, D330020A13Rik, Prtn3, Aqp11, Nelfb, Paxip1, Dph6, Ube2l3, Dnm2, Fbxo31, Phf23, Tlr1, Azin2, Gadd45b, Vmp1, Mypop, Hspbap1, Map3k12, Daxx, Zfyve19, AB124611, Clspn, Lrrc8b, Gosr2,
Zfp971, Traip, Dnaaf1, Ice2, Cnnm4, Rpgr, Dpy19l4, Ankrd13b, Bsg, Ulk2, Gnl3, Srp19, Emc4, Slfn4, Taf13, Pdzd8, Skil, 2010315B03Rik, Bap1, Rock1, Crtc1, Prrt2, Magt1, Grik4, Fgd1,
Swap70, 1810062G17Rik, Mri1, Tmem109, Pard6b, Dcaf17, Tanc2, Xrcc2, Ccdc181, Fndc3a, Dtx2, Sertad3, Shisa9, Pitx3, Cacna1d, Gnpda2, Kif18b, Mafb, Ltbp1, Phospho2, Rimklb, Ctso, Ctdnep1, Ing4, Nkapd1,
Ift22, Acan, Rrp9, Bod1l, Areg, Mfn1, Ifi35, Slc35f4, Lamc3, Ctsc, Gm49486, Gnal, Mtrr, Paqr4, E4f1, Anapc1, Psma5, Ebf2, Qars1, Ttll4, Frg2f1, Gm28044, Hspa5, Fhit, Adam3,
Rnf144a, Rictor, Fam161b, Itga3, Esyt2, Tmem42, Mc4r, Mall, Ano4, Ankrd52, Hlf, Stx5a, Trappc6b, Ca4, Syce1, Fbrsl1, Hsd3b7, Dpy19l2, Echdc3, Gtf3c1, Glt8d1, Man2c1, Tfeb, Tspan2, Hyls1,
Sec31a, Stk4, Mansc4, Ap3d1, Uso1, Rasal3, Trav13d-4, Stox1, Mob1b, Tespa1, Dnph1, Xpot, Phf12, Timp3, Gorab, Naa25, Socs3, Gpr75, Gpr176, Thoc2l, Zdhhc3, Irak4, Gm28043, Ift70a2, Myo6,
Trabd2b, Rab11fip2, Eaf2, Pwwp2a, Ptp4a2, Gm21974, Fdxacb1, Scara3, Slc25a4, Rfxap, Tmem126a, Zfp236, Mon1a, Mrps26, Tceal9, Tcp11l1, Ccdc110, Vps16, Dpy19l3, Rfx2, Shisa6, Pcdha4, Mki67, Mafg, Gpr68,
Pals2, Pmvk, Clpb, Aloxe3, Marveld2, Serbp1, Sspn, Desi1, Ptbp1, Map6, Zfp770, Kmt2e, Dhx8, Kdelr3, Fancd2os, Pwp1, Sec63, Efcab12, Wnk1, Wbp11, Rufy2, Slc35e2, Cryba2, Dhrs13, Dnaaf4,
Fndc3b, Rab20, Dnajc5, Maf1, Hey2, Unk, Nop16, Prr23a1, Ifit1bl2, Thbs4, Ccdc124, Syde2, Lrrc46, Srcin1, Ptdss2, Carmil1, Ramp3, Kcna2, Gnai1, Cplx1, Abcd3, Taf4b, Mdh2, Nanos3, Znrf3,
Aimp2, Nlrp1a, Zc2hc1a, Eif3j2, Wdr25, Mrpl1, Vps39, Nln, Tead2, Pik3c2a, Noc2l, Nt5c2, Otub2, Klra17, Plekhj1, Anxa4, Hus1b, Cenpf, Esr2, Phtf1, Mettl6, Ifit1, Dync1li1, Tmem186, Gm43552,
Gphn, Jph4, Lrrc75a, Atf7ip, Gm3411, R3hdm4, Sox8, Pold3, Prkcq, Arrdc3, Spef2, H2-Q6, Bud31, Nrg3, Irf2bp1, Zkscan2, Zfp36, Cnih4, Mapk6, Skic3, Wipf1, Cul3, Cmtm6, Btbd8, Srr,
Tma16, Crbn, Cfap52, Gja4, Mrps31, Banp, Cyb5r4, Chrnb1, 4933428G20Rik, Kiaa1522, Snx31, Nav1, Rab5a, Ptprcap, Pigu, Ccdc93, Cyp26a1, Fut1, Myh14, Fbxo41, Zbtb38, Nfatc2, Fahd1, Arfgef2, Casc3,
Kcnk6, Jak3, Sox1, Cdk12, Eif1ax, Mta3, Garin5a, Anapc4, Pygo2, Sh3rf3, Crygn, Nup50, Myt1l, Them6, Rbsn, Gk5, Ung, Brk1, Fam76b, Wnt2, Asz1, Wdr17, Cmtm4, Actr3, Btbd2,
Atrnl1, Nrbp1, Det1, Tars1, Art3, Chmp2a, Ercc6l2, Atp5mg, Fam234b, Sphk1, Bmx, Myl4, Rnf181, Rsph1, Bscl2, Mrpl40, Smarca5, Cbarp, Rexo4, Ppp1r18, Scn3a, Clip3, Ankrd27, Htra4, Gnl3l,
Fech, Ndufb11, Wdr1, Serpinb6c, Diaph2, Rrh, Csrp1, Cfap61, Mad2l1, Amhr2, Rasgrf1, Myo1b, Arap2, Med1, Enpp1, B3galt6, Mtmr10, Kiaa0895, Nudt7, Zfp459, Tmem178, Kif2a, Gxylt2, Nagk, Nova1,
Rasl2-9, Abca1, Trp53, Slc7a14, Sass6, Atp5mc1, Cnst, Fdft1, Acsf2, Cab39l, Patl2, C1rb, Thbs1, Frem2, Dph7, Gpx8, Ube4a, Eif2d, Gadd45a, Gramd1b, Lca5l, Arhgef10, Dusp10, Zdbf2, Tmem141,
Myo5b, Disp2, Lypd6, Robo2, Scn3b, Xbp1, Mycn, Tollip, Trabd, Syt12, 1700010I14Rik, Mtmr14, Pik3r5, Acer3, Grk3, Mpz, Rrp15, Lamb2, Slc25a26, Tcf3, Zdhhc8, Mllt1, Eprs1, Timeless, Alkbh4,
Fiz1, Slc7a4, Kbtbd3, Atf6, Grap, Foxb2, Cldn10, Yod1, Tmem45a, Pabpc5, Gm2381, Lsm11, Lhfpl2, Optn, A830005F24Rik, Hivep2, Lrrc78, Tbpl1, Oxa1l, Adora2a, Zfp282, R3hdm1, Hspb6, Phlpp1, Actr1a,
Polr3g, Gm8113, Gm10699, Cramp1, Chchd10, Golga3, Scaf4, Zfp456, Slc35f3, Tarbp1, Kdg4, Heatr5a, Fetub, Neurl3, Slc17a7, Trim30a, Taf10, Slc15a1, Zfp558, Letm1, Zfp791, Tmem39b, Tsen2, Zmynd12, Orc6,
Atad1, Fh1, Glul, Grem1, Msrb2, Cln5, Mapk8ip2, Micos13, Dsg2, Tnrc6c, Fstl5, Prr13, Samhd1, Epb41l4a, Oas1b, Slc25a22, Fcmr, Hbq1a, Lrrc49, Clptm1, Lrrc41, C130050O18Rik, Plce1, Zfp882, Maneal,
Rnf38, Dnlz, Babam2, Necap2, Arhgef25, Zfp579, H1f0, Bace2, Shcbp1, Hebp2, Rfx4, Leng8, Bcr, Eif3i, Ifitm10, Cep41, Ap2a2, Tti2, Tmem145, Gm20449, Ctxnd1, Iqsec2, Slit1, Fimp1, Agap3,
Ptprd, Prxl2a, Prelid3a, Dbr1, Rnh1, Kcnip3, Mtres1, Ano9, Uqcc2, Zfp740, Matr3, Lin7c, Pign, Pgam1, Ubp1, Cacng1, Fen1, Ttpal, Rab5c, Tmf1, Ckap4, Szt2, Hnrnpdl, Sfrp1, Ddx25,
Vps33b, Igfbp4, Ncan, Ccdc40, Trip10, Ptcd3, Tm7sf2, Tomm20, Grsf1, Cryzl1, Lzts2, Ddx21, Ndufb10, Rap1gap, Gtpbp4, Krtcap3, Bace1, Lrp6, Zfp1005, Golm2, Fos, Mucl3, Slc41a3, Rasgef1c, Arfgef3,
Herc6, Srf, Coa6, Nop9, Fancl, Slc9a6, Chd1, Dgkg, 9030612E09Rik, Prkcb, Stag3, Polr2a, Pogk, Exd1, Dpp8, Mc5r, Zfp397, Cacnb2, Nudt2, Dmc1, Apba2, Xkr6, Pak6, Tmem248, Ighv1-62-1,
Eef2, Rnase12, Zfp664, Metrnl, Rims1, Brinp2, Pttg1, Aatf, Ptgr1, Cyp27a1, Cenpo, Tmem185b, Kifc5b, Cend1, Dnai1, Ophn1, Gm9958, Sfmbt1, D030025P21Rik, Plp2, Arxes1, Syn1, Cys1, Tmem259, Dnah17,
Ifitm2, Ndufaf7, Htatsf1, Edil3, Tab1, Cep104, Hcst, Zfp87, Cfap299, Sephs2, Ferry3, Washc2, Ccdc157, Fbxo7, Tmprss12, St8sia2, Nfyb, Lmo4, Efna5, Treml6, Trio, Pcnt, Cep164, Trim69, Cul4a,
Cxcr4, Dlx1, Slc25a46, Reep5, Rbm33, Lars2, Wrnip1, Zswim4, Srd5a3, Tmem33, Zfp532, Dab1, Ppp1r13b, Zcchc13, Psmd3, Abhd14a, Srsf1, Kcnk10, Cap2, Apoh, Nt5dc1, Prdm13, Pcdh18, Sigirr, Fgf15,
Ephx3, Api5, Fhod1, Nadk2, Zfand5, Cyp4f16, Cln6, Cyp51, Rabggtb, Manea, Vwf, Tnks2, Nmbr, Trappc6a, Tbxas1, Psme4, Adpgk, Tifab, Suv39h2, Fbxo43, Igsf10, Foxn3, Cebpd, Cwc25, Nxph1,
Myo1c, Got1, Cdk4, Abcc4, Cracdl, Trappc14, Uros, Pld4, Abl2, Ankzf1, Ccdc127, Pi4kb, Pcdh1, Usp6nl, Knstrn, Appl1, Unc80, Ralb, Ubxn4, Spcs2, BC049762, Ctdsp1, Cyp46a1, Pmm1, Pax9,
Trim16, Cul1, Cdc42ep4, Pbdc1, Psmc3ip, Bcor, Fbxl19, Faap100, Siah1b, Sema4c, Galnt10, Adamtsl4, Leng1, Dnajc6, Neurod1, 2310009B15Rik, Zbtb21, Lrrc58, Gcgr, Ccdc107, Tmem106c, Rps27a, Iglon5, Degs1, Insyn1,
Alpl, Acox1, Csf1, Trim37, Rap1gap2, Fam171b, Lrrc25, Gtf2f1, Gle1, Idh1, Prkx, Echdc1, Praf2, Mrpl38, Tbc1d2, Spaca6, Acot7, Pcna, Adora2b, Psmd11, Ptpn14, 2310033P09Rik, Znhit2, Plagl2, Dvl1,
Arxes2, Txndc11, Ntan1, Med20, Arl2, Hmgb3, Ankrd10, Fzd6, Lonp2, Pin1, Ppil2, Smox, Phf2, D130043K22Rik, Atp10a, Bop1, Foxd2, Slc1a1, Cd44, Atn1, Trim67, Baiap2l1, Slc38a10, Atp5mf, Uba3,
Dhdds, Taf1, Vstm2b, H1f2, Mecr, Adh5, Acbd5, Padi3, Hoxd1, Ccdc137, Klhl32, Lepr, Dipk1a, Ccno, Nicn1, Gm9925, Smim3, Cd200, Rprd2, Tamalin, Gm5444, Kcnh6, Npw, Nadsyn1, Scly,
Tfap4, Meak7, Dyrk1b, Emc9, Aldh9a1, Ndfip1, Eloa, Rab26, Pitpnm3, Naa50, Edem3, Zfp300, Ogfod1, Tmcc3, Ccne2, Rbm44, Pitpnb, Efcab11, Lbp, Mast2, Gm10762, Cacng3, Irgm1, Prrc2b, Cmpk1,
Hcfc1r1, Nscme3l, Dagla, Spata6, Qtrt2, Ptpru, Kirrel1, Trmt61a, Sfxn3, Ndufb11b, Cfdp1, Sin3a, Dnajb14, Klf9, Ago4, Dusp15, Nbdy, Igsf3, Foxred2, Fabp5, Cdc14a, Arid5a, Hdac10, Pwwp2b, Gm28557,
Calr, Ifngr1, Tbc1d19, Slc30a9, Polr3c, C1qbp, Mtf1, Prag1, Ddx19a, Fam13a, 4930519G04Rik, Gale, 4931422A03Rik, Tubgcp4, Gpsm3, Pex13, Pcdhb11, Scd2, Ptges3l, Snrpf, Chchd6, Trib1, Jtb, Wdr91, Msn,
Ezh1, Supt6, Zfp341, Zfp146, Asb8, Nr5a1, Nsa2, Gm5134, Ppp1r11, Trem3, Dhx34, Cd37, Cxcl16, Fam193a, Pfdn6, Gatad2a, Uevld, Commd5, Ica1l, Sdccag8, Acaa1a, Mfap3, Eva1a, L3mbtl1, Fbxl17,
Tab2, Hsp90b1, Nkd2, Zfp672, Ostm1, Ints4, Jade1, C1galt1c1, Gyg1, Abcd1, N4bp2l1, Pigb, Usp21, Sh3bp2, Commd1b, Rack1, Strn4, Mark3, Mal2, Cwc15, Utp6, Npc2, Nkap, Adig, H2ax,
Slc12a6, Hmgb2, Bpnt1, Smim13, Grcc10, Csrnp3, Wdr75, Myocd, Kcnj6, Abcb1b, Sil1, Rassf10, Rnf2, Ccdc6, Arhgef7, Inca1, Gmpr2, Fbxo33, Mrpl2, Prr5, Zfp28, Cers4, Ube2d3, Mnd1, Gab1,
Foxm1, Hadha, Dmtf1, Rpap1, Ints3, Asic3, Herpud1, Bub1, Pgs1, Zmiz1, AU041133, Jun, Gad2, Zfp729b, Arhgef2, Por, Bcl7c, Sema3d, Def6, Hs3st6, Grpel1, Pinx1, Fst, Myl12b, Sla,
Foxo3, Rbmx2, Txndc12, Dgat1, Ggnbp2, Slc25a40, Dhrs3, Gm43738, Ciao1, Lad1, Gpsm2, Slc13a5, Ubac1, Rpl36a, Nr1h3, Tnfaip8l3, Lsm7, Plagl1, Gde1, Samd1, Cep57, Fbxo8, S100a6, Tdrd7, Golga5,
Snx11, Thsd7b, Pum3, Brd7, Zfp335, A730071L15Rik, Nfia, Dgkz, Camk2g, Eif2s3x, Smim17, Gm11992, Rxrg, Terf2ip, Uck2, Sarnp, Zfp11, Gm20503, Luc7l, Trim6, Exosc4, Ado, Unc93b1, Atp6v0b, Tinf2,
Vsir, Hsdl1, Pigg, Dpp10, Cdc25c, Eid1, Trappc10, Sh2b1, Cacna2d3, Abcf3, Csdc2, Acer2, Rev1, Mcub, Ythdc1, Itgb1bp1, Ptpn4, Sting1, Cdh23, Pithd1, Trim27, Mtx2, Wdr89, Gdf1, Mrpl55,
Etv6, Ube2q2, Slc35b1, Cdv3, Stoml2, Tgfbr1, Edc4, Raver2, Isg20, Ttc9, Dlat, Rfxank, Brinp1, Pnpla6, Rbm27, Pgap2, Ktn1, Gtf2h2, Dnajc9, Gsr, Ano2, Mboat7, Arf6, Fam187b, Glp1r,
Sec61b, Fcho2, Sbds, Mettl2, Fbxw5, Fsd1l, Klf16, Mblac2, Hdhd3, Dpm2, Cog5, Ndufb9, Impa1, Zfp933, Chrdl2, Gar1, Proser2, Fn3krp, Kmt5b, Ankrd13a, Rsph9, Kat5, Marchf5, Acad12, Zfp628,
Vgll2, Abcc9, Pcdhgb6, Scn4b, Vcp, Vamp4, Mmgt2, Epop, Mindy2, Setbp1, Dusp18, Cercam, Ccdc86, Drd2, Fmnl2, Meioc, Rad51d, Rpl18a, Btbd16, Zfp457, Cc2d2a, Patj, Cntn2, Pdgfc, C1qtnf1,
Hsd17b12, Nfe2l1, Ccsap, Carmil3, Ybx2, Sart1, Ap2s1, Creld2, Gnb2, Ube2d2a, Dusp7, Cops7b, Vgf, Smim8, Ppp2r5a, Nudt22, Zmat3, Txnl4b, Tiam2, Nlk, Irf2, Zc2hc1c, Zfand3, Osbpl10, Cyren,
Smn1, Elavl1, Slco5a1, Dnajc24, Ephb6, Lrrc1, Nudt4, Pcsk9, Osbpl2, Nlgn2, Abhd8, Kdelr2, Nat8f1, Ap3b1, Raph1, Prpf6, Thoc2, Nkapl, Suds3, Dmxl1, Adamts17, Usp35, Drc8, Simc1, Zfp120,
Cables1, Sp7, Hnrnpc, Smc4, Mgat3, Tspan11, Nckipsd, Tlr4, Metap1d, Nnt, Gm19684, Lgr4, Chchd1, Zpbp2, Ppm1f, Afap1, Galnt17, Psmd4, Arf4, Neurl1b, Foxj1, Gm10964, Arhgef15, Camsap1, Mtarc1,
Pak1ip1, Tarm1, Tmem234, Tpm4, Actr6, Dpy30, Nptx2, Tedc2, Trafd1, Slc39a4, Sra1, Zfp275, Bcl11a, Gbf1, Wdr83, Rnf113a1, Slc24a2, Jam2, Supt7l, Tfam, Dnaja2, Daam1, Mrps24, Rhbdd3, Ttll7,
Mkks, Iftap, Spsb4, Slc41a1, Hmbox1, Ppp1r3b, Zbtb46, Ndel1, Dexi, Tubgcp2, Alg11, Nbl1, Tmem168, Hrh3, Hmgxb3, Dhx32, Zbtb14, Hdac8, Zfp811, Polr3gl, Obi1, Acly, Uck1, Csf2rb, Dok1,
Ppp4r1, Agap1, Agfg1, Zfp641, Rp9, Nek3, Mylk, Lat2, Kctd6, Gm29427, Dnajc3, Mtbp, Tmem131l, Lsm14b, Irf8, Klf3, Trav13-5, Lypd1, Fam167a, Erich5, Ppp1r16a, Hspa9, Anapc2, Pelp1, Taf7,
Ccdc17, Egfem1, Creg1, Spdl1, Pip4p1, Nr4a1, Lnpk, Arid1a, Arl16, Arhgap44, Scand1, Ntrk2, Oscp1, Mib1, Itm2c, Scpep1, Rsrc2, Ap3m1, Ccdc117, Cyb5rl, Sh3rf1, Atg2b, Hs3st5, Tecr, Zfp846,
Bcl2l2, Gdi2, Deaf1, Adamts5, Abca7, Tmem80, Plgrkt, Pgghg, Casp1, Senp2, Tpd52, Snx9, Map3k6, Tmem63a, Fbxl14, Panx1, Rtca, Mal, Mphosph9, Dcaf5, Psmd9, Rffl, Pdss2, Adam15, Chmp1a,
Osgin2, E2f6, Lrp3, Inpp5f, Rims4, Atp11a, Tbr1, Dohh, Vbp1, Ints9, Mapk1ip1, Tbkbp1, Gabpb1, Wbp4, Cuedc2, Ppp1r26, Sugp2, Grb2, Adgre5, Clta, Elac2, Afp, Sh2d3c, Pdzrn3, Cacnb1,
Htr5a, Mmut, Gpbp1, Dusp22, Slc17a1, Med21, Slc25a42, Fam220a, Orai2, Pdzrn4, Syt10, Cyb561, Pnp, Depdc7, Pofut1, Tmsb15b1, Fbxo32, Plin3, Mrpl9, Hspa2, Rps10, Fdps, Mapkap1, Tex2, Ighv1-69,
Apbb3, Bnc1, Gpat3, Ap1ar, Aldh3a2, Eno4, Dlg3, Zfp668, Tpp2, Syt16, Mis18a, Prim2, Col23a1, Ncf1, Habp4, Pop1, Rbms1, Upf3b, Zscan22, Romo1, Hpcal1, Kcna7, Larp4b, Rpl8, Zfp46,
Med16, Akip1, Dcaf8, Noc3l, Gm20441, Cep57l1, Reep3, Ranbp17, Lrrtm1, Ilrun, Higd2a, Lrpprc, Zfp251, Rgl1, Gipc3, Mlxip, Slc37a1, Txndc9, Tgfbr2, Dynlrb1, Skap2, Arhgap30, Gm27029, Foxl3, 2010109A12Rik,
Prorsd1, Map3k1, Tnfaip2, Hhex, Ska3, E2f2, Msmo1, Pigo, Fbxo22, Raver1, H3c1, Scn1a, Mib2, Ccdc85b, Rnf130, Rpusd3, Tpx2, Ddt, St6gal2, Gm6899, Mpst, Pwwp3a, Sox6, Coro2a, Gm5113,
Mzt2, Nr1h2, Zfp960, Slc26a11, Dalrd3, Zfp787, Cbx7, Nfxl1, Focad, Lyzl6, Svop, Sycp2, Plscr1, Cemip, Drd1, Rabepk, Gsn, Prepl, Ptp4a3, Nono, Slco3a1, Grid2ip, Borcs8, Lrp11, Lrrc8e,
Tmem131, Sf3a2, D17H6S53E, Als2cl, Gart, Sult4a1, Gm10308, Chaf1a, C1qtnf4, Prkab2, H1f1, Pld6, Usp34, Acadm, Traf6, Tle2, Clstn1, Tcea2, Anapc10, Ephx4, Zfp319, Efcab3, Tspan14, Pum2, Rpia,
Natd1, Pkdrej, Plod3, Gramd2b, Maml1, Actb, Rab11a, Ankhd1, Wipi2, Evi5l, Nfu1, Sos1, Rtl9, Poc1b, Mfn2, Wfdc10, Lsr, Sp3, Hoxb3, Rfx3, Asf1a, Otud6a, Bcap29, Fcgr3, Slc30a3,
Rad21, Nudt8, Dcdc2c, Oas1g, Tgfb1i1, Scin, Wnt3, Mrps18c, Phykpl, Sfr1, Pdlim7, Ighv1-62-3, Rpl28, Eri3, Clic1, B930094E09Rik, Batf, Syne2, Nip7, Mcph1, Rec114, Ptprm, Hnrnpk, Nt5dc3, Ube2m,
Upk3bl, Lemd2, Ocrl, Rnf13, Chd3, Zfp622, Icam1, Cbln3, Bri3, Gpr108, Synj2, Pafah2, Rpl26, Myorg, Srsf12, Klhl11, Mettl23, Gpr160, Sptlc1, Slc52a3, Tiparp, Grhpr, Sfxn5, Rgs3, Shb,
Robo1, Rgs2, Clgn, Tet1, Wbp1l, Trmt9b, Cmss1, Tent5d, Gatd1, Cmc2, Ciao2b, Pfn2, Rasl11a, Rb1cc1, Abcc6, Rbm11, Rnf34, Rfc1, Slc20a2, Ric8a, Cited2, Rrp1, Elavl4, Arhgef26, Csrp2,
Macroh2a1, Socs6, Il27ra, Porcn, Mrpl51, Cnnm3, Cxcl3, Mavs, Pgbd1, Zfp937, Nrip3, Mapk13, Pex11b, Trim25, Tnfsf9, Atp6v1b2, Gstt2, Megf9, Tbca, Tbx2, Hdgf, Dll3, Lipt1, Lap3, Cdkn2d,
Axdnd1, Abcc5, Zfr2, Gng13, Pde4d, Psmc6, Sell, Taf4, Pjvk, Mocs1, Fbxw11, Mtnd4l, Exoc4, Rai1, Pcnp, Cadm2, Ankrd60, Phf20l1, Sqle, Otp, Cops7a, Fam181a, Rufy1, Chmp5, Zbtb40,
E2f7, Derl1, Sipa1l1, Pak2, Rnf113a2, Cyb5b, Trib3, Exoc7, Il18r1, Apobec3, Rybp, Grk4, Ints11, Sft2d2, Atp8b2, Map3k11, Ppp2r2d, Sf3b6, Mrps23, Serhl, Dynlt2b, Dnajc11, Mmp19, Uqcrc1, Gnl2,
Armc8, P3h2, Eif2s1, Epha3, Marveld1, Cfap251, Thyn1, Gulo, Ddx31, Arpp19, Stip1, Spag1, Morc2b, Dnhd1, Lamb1, Pcca, Ggps1, Hras, Rab6b, Pbk, Kcnk2, Cd83, Wif1, Stk32c, U2af1l4,
Cpsf4, Atp6v1h, Cetn3, Atp1b3, Slc43a2, Tlcd3a, Hsd11b1, Fzd8, Pcnx3, Gm37240, Pianp, Nup62cl, Cep55, Fbxl13, Dusp16, Il2rg, Gpr19, Eml3, Plxdc1, Clint1, Txndc16, Patz1, Rab10, 4930544D05Rik, Mlst8,
Kank1, Cand1, Ptms, Clic4, Mul1, Carf, Fbxw9, Cchcr1, Six2, Amigo2, Hhip, Hykk, Coro1b, Hyal1, Arhgap24, Polr1a, Adcy8, Rassf2, Anxa2, Cebpe, Tgm1, Zfp663, Cacna1a, Egr4, Washc5,
Cerk, Vcl, Zfp458, Nol4l, Dpep3, Rad51ap1, Trmt2b, Ilf2, Senp7, Zfp444, Adnp, Atp8b5, Evc, Insrr, Rab28, Srsf3, Ndufaf1, Kcnip2, Ubr4, Mpv17l2, Xrra1, Mylip, Sec11a, Sp110, Ptbp2,
Ano1, Tatdn2, Rtel1, Rft1, Mreg, Gm43720, Rbm48, Ppm1e, Ccm2l, Eva1c, Gng5, Nacc2, D630036H23Rik, Fzd3, A730015C16Rik, Rprml, Shc4, Lrriq4, Abca17, Bmpr1a, Tmem170, Or10aa1, Rhebl1, Adra1b, Ddhd1,
Abcb6, Brdt, Slc50a1, Gna14, Pi16, Nuak2, Bbc3, Cpne1, Pdk1, Nt5e, Slc2a1, Zfp763, Eif3a, Tmtc4, Cops2, Npy, Lims1, Dis3, Pbxip1, Elk3, Cks2, Celf2, Foxr2, Gm21992, Zfp345,
Ido2, Pxk, Sumo2, Trappc2b, Ppp2r2b, Ccl6, Gemin6, Trip11, Zfp26, Ppp1r7, Arhgap1, Slc1a6, Msrb1, Cops9, Qpctl, Psma8, Rbis, Endov, Ndor1, Gch1, Ccdc38, Cfap20, Dlg1, Gcsh, Ssb,
Mrps7, Megf8, Fndc1, Dgat2, Mid1, Tal2, Cysrt1, Tha1, Gnai3, Prr3, Pigz, Depdc1a, Mrpl34, Zfp709, Cd24a, Kcnh2, Cdnf, Cbx4, Tnfrsf14, Ift80, Eno1, Ddx50, Kctd18, Rflnb, Cdc14b,
Fbxo38, Mthfr, Zdhhc19, Cotl1, Dyrk1a, Efna2, Mdm4, Hmgn5, Cacna1c, Rac1, Wdpcp, Nudt6, Mtch2, Rnf212, Ewsr1, Ca2, Slc9a7, Atoh7, Rundc3a, Spata7, Tm2d3, Lonrf1, Cacng2, Rap2a, Notch1,
Ptrh1, Ldb1, Uqcc1, Anxa6, Zfp119b, Lgals3, Adam10, Fgfr3, Rrp7a, Ntrk1, Sema3b, Gucy1b1, Fbxo47, Rad51ap2, C1ql2, Arhgap20, Golga4, Josd2, Nubp1, Ccdc88b, Zdhhc16, Tgoln1, Mettl14, Adrb2, Chmp1b2,
Them4, Sugt1, Ints13, Tmem86a, Ppl, Tafa2, Asnsd1, Mto1, Foxp1, Rab13, Abi1, Pfkfb3, Ppp1r13l, Btg2, Kmt2a, Wnt9a, Coq5, Foxo1, Tysnd1, Pigf, Mrpl54, Rfwd3, Plk5, Dnm1l, Kras,
Sbno2, Dnajb5, Luzp2, Zpr1, Psmg4, Spag4, Batf2, Rasal1, Nsun6, Sparc, Pcdh9, Selenoo, Git2, Trak2, Banf1, Chtf18, Fank1, Leprotl1, Cstf1, Bcl9, Ube2e3, Dchs1, Gpr162, Tomm70a, Npepl1,
Tnfaip6, Gsto1, Nsfl1c, Tmem123, Gnaq, Mospd3, Tomm7, Irf1, Cstf3, Cipc, Zyx, Top1, Ddx54, Nkain3, Rab32, Anks1, Inafm2, Stub1, Cfl2, Efnb1, Osbpl1a, Crlf2, Cep44, Iqcm, Zfp707,
Rps18, Cdk1, Ppa2, Polk, Mob4, Gk, Dock5, Bad, Klhl28, Mccc2, Strip2, Atg4a, Psat1, Atp2a3, Map4k5, Gtse1, Hivep1, Igdcc4, Cpd, P4hb, Bud13, Selenot, Stpg4, Atp6v0a1, Map3k2,
Mpp2, Grin2d, Rab14, Rock2, Usp46, Tmem82, Ccz1, Elp2, Gypa, Aasdh, Taldo1, Nkd1, Tet3, Brca1, Spns1, Gstm5, Dstyk, Brwd3, Frmd4a, Acbd7, Lrfn5, Comt, Lamc2, Fam222b, Trpm4,
Frrs1, B3gnt5, Kcnn1, Lrfn1, Ndufs8, Podn, Brox, Sik2, Zbtb16, Zc4h2, Lmbrd1, Pimreg, Smarcd1, Tmem156, Amer1, Nfic, Zfp976, Nrxn2, Ifnar1, Gm3667, Tsku, Cd84, Tarbp2, Plekhd1, Nedd8,
Fam131c, Oxr1, Lclat1, Dars2, Idh3b, Vegfa, Otud4, Creb3l4, Nup85, Rdh11, Flrt2, Gpn2, Gm10382, Pard6a, Cyfip1, Rad23a, Tubg2, Mnt, Taok1, Galr3, Zfp40, Gla, Acot8, Gm6871, Ncbp2,
Mcts1, Phpt1, Efcab9, Zfp703, Nme8, Tfap2c, Fyco1, Slc5a11, Setx, Txndc17, Pdcd11, Sgpl1, Tle3, Rasal2, Sidt2, Amn1, Sult6b1, Ggcx, Ext2, Tram2, Psma2, Zfp383, Baiap2l2, Slc44a3, Rb1,
Gm28047, Shprh, Rab11fip1, Piwil2, Herpud2, Spag5, Emb, Xrcc6, Fam174b, Fbxl2, Sh3gl1, Setd2, Ripor2, Wsb1, Zfp385a, Mtss2, Ski, Insr, Ppfibp1, Spry2, Phf6, St8sia4, St13, Trim28, Coxfa4l3,
Btaf1, Cxxc4, Mboat1, Bbs9, Ahcyl2, Zer1, Rcc1l, Ctdspl, Srsf5, P2rx1, Cybc1, Kif2c, Thap2, Mpc2, Ndrg1, Epha2, Ell, Cdkl2, Acvr2b, Csnk1e, Mylpf, Shc1, Nrsn1, Smad4, Iqch,
Cebpa, Rcor2, Gnaz, Nkx2-2, Aaas, Rgs22, Myo1g, Rmdn1, Vtn, Top3a, Slc26a5, Prex1, Fam161a, Mcm3ap, Rad52, Gng7, Zfp990, Ythdf1, Tmem44, Hars1, Mre11a, Tmem59, Rps3, Spon1, Thada,
Ubtd1, Pcdhgc3, Papolg, H2bc21, Grin2a, Tex15, Pfdn5, Neu2, Bank1, Ca13, Ccdc171, Poll, Il12a, Smarca4, Ffar4, Tmem98, Alg2, Ecd, Bzw1, Kcnj4, Usp38, Actr2, Ywhah, Gucy1a2, Bco2,
Cdc20, Pkp2, Neu1, Zfp1008, Nap1l1, Fgf2, Tmem230, Elovl6, Ap5m1, Armcx2, Dnajc14, Rhbdl2, Mlh3, Tril, Parp8, Gabrd, Ip6k1, Gcdh, Gm6658, Rnf207, Mlf2, Rwdd2b, Otud3, Traf5, Tpt1,
Gng12, Dhrs11, Samd15, Oxld1, Tmem126b, Bltp1, Gal, Spag6, Sema3g, Hdgfl3, Eya4, Lamp2, Tor4a, Crlf3, Tmem94, Ctnnd2, Gja5, Unc5a, Map3k5, Slc66a2, Sox5, Hmgn3, Pfkfb4, Pdxdc1, Adprm,
2700049A03Rik, Pds5a, Pus7l, Tut1, BC051142, Sms, Syngr4, Ntn3, Rps15a, Pomgnt2, Pyroxd2, Pfn3, Chchd4, Pcyox1, Zfp9, Dand5, Fahd2a, Tbc1d4, Syt7, Zmiz2, Sntb2, Pkm, 4921504E06Rik, Cenph, Cfap298,
Crebzf, Birc6, Rab43, Chmp2b, Prickle3, Hoxd3, Zfp169, Khdrbs2, Mrpl49, Aldh7a1, Dync1li2, Src, Tmsb15b2, Lrrcc1, Ak6, Socs5, Zc3h12a, Il16, Kif24, Clptm1l, Nsmaf, Llgl2, Kdm3b, Cds1, Rspo3,
Tbx6, Nrg4, Rpl27a, Iffo1, Ncoa7, Ppp1r3f, Pdzd11, Mllt11, Rfesd, Nprl2, Ndufb8, Adam12, Aldh2, Mocs3, Chchd2, Thbd, Cherp, Elmo1, Nucb2, Ppib, Miga2, Gm21981, Fgfbp3, Rpl19, Dnaja4,
Kifc1, Tyw3, Thnsl2, Ehd2, Bnip3, Dusp13, Cbln2, Trib2, Samm50, Trnt1, Raet1e, Ppox, Dph5, Rcc1, Hdac4, Mob1a, Mad2l1bp, Apc, Fbxo5, Slc67a2, Mks1, Mysm1, Lgals8, Ptger3, Bloc1s2,
Stambp, Tenm4, Slc48a1, Fam169a, Gm9955, Slc22a21, Adnp2, Bola1, Ctsl, Tecpr1, Clmn, Plek2, Plod1, Chkb, Ccdc192, Syndig1, Lrrc66, Zfp708, Atpsckmt, Tcp11l2, Neurl4, Nolc1, Dedd2, Baz2a, Apobr,
Fyttd1, Plrg1, Nxn, Plekhf2, Kcnmb2, Vamp3, Ubash3b, Clcf1, Setd3, Epha1, Lipg, Fbxo25, Dtl, U2af2, Rin1, Dap3, Gatc, Mt2, Prps1l3, Mmp16, Kctd1, Vps53, Mast1, Marchf9, Mef2d,
Nol10, Pigq, Ppie, C3, Senp8, Sirt3, Ilf3, Garin1a, Ndufv1, Cyth4, Aurkb, Man2b2, Ppp2r2c, Ccp110, Ago1, Col4a3, Atp13a1, Asic1, Asxl3, Lsm12, Klk8, Dmap1, Ppm1a, Lonrf3, Gm10722,
Atp7b, Ddit4, Pxmp4, Rtn4ip1, Cope, Nsl1, Ccnt1, Lbx1, Dpp4, Tbc1d7, Ripk4, Emid1, Mrpl16, Pheta1, Ppme1, Wbp2nl, Ift70b, Cachd1, Arid3a, Tex264, H2bc3, St6galnac3, Cspp1, Pip5k1a, Crygb,
Cxcl1, Litaf, Tpmt, Pofut4, Ncaph, Tmem53, Zbtb25, Rab30, Maff, Mycl, Nmral1, Nrk, Slc7a2, Spaca9, Ankfy1, Mms19, Phox2a, Col11a1, Racgap1, Fam53c, Atp2c2, Arid4a, Dvl3, Tm6sf2, Wnt3a,
Klhdc1, Lynx1, Chid1, Atxn7, Nudc, Ighmbp2, Zfp316, Ap1m2, Nck2, Enah, Ptprj, Fa2h, Bmp1, Atp6v0c, Nppb, Tusc3, Rbm39, Sin3b, Dpp6, Pmpcb, Sars2, Coxfa4, Kif13a, Ybey, Ggta1,
Cxcl2, Fmr1, Lrrc63, Heatr6, Tifa, Kbtbd8, Med19, Rabep1, Adra2b, Smim11, Ppp2cb, Rnf5, Pja2, Irak1, Lhpp, Sf3b4, Ehbp1l1, Washc1, Utp4, Galnt1, Tbcel, Asb3, Nectin3, Ssh1, Bcl6b,
Bmp2k, Oxtr, C1qtnf2, Plag1, Zfp207, Creb1, Lhfpl7, Tgfbr3, Cda, Slc29a3, Nfe2l3, Ube3c, Mrpl30, Frmpd1, Ikbip, Phrf1, Flvcr1, Itgbl1, Cyb561a3, Dnaaf19, Slc18a1, Med24, Gtpbp6, Sgpp2, Otx1
